Organism: Homo sapiens
Source: DGIdb

Targets (4):
- GABRA1 (gamma-aminobutyric acid type A receptor subunit alpha1): modulator; GuideToPharmacology
- GABRA2 (gamma-aminobutyric acid type A receptor subunit alpha2): modulator; GuideToPharmacology
- GABRA3 (gamma-aminobutyric acid type A receptor subunit alpha3): modulator; GuideToPharmacology
- GABRA5 (gamma-aminobutyric acid type A receptor subunit alpha5): modulator; GuideToPharmacology

Compound: MRK016
